Organism: Homo sapiens
Source: Rat Genome Database Pathway Ontology annotations
Evidence codes: IDA direct assay; IMP mutant phenotype; ISO sequence orthology; TAS traceable author statement

Genes annotated directly (23):
- CAB39 (calcium binding protein 39): TAS PMID:15509864
- CALM1 (calmodulin 1): TAS PMID:16054095
- CALM2 (calmodulin 2): TAS PMID:16054095
- CALM3 (calmodulin 3): TAS PMID:16054095
- CAMKK1 (calcium/calmodulin dependent protein kinase kinase 1): ISO PMID:16054095
- CAMKK2 (calcium/calmodulin dependent protein kinase kinase 2): IDA PMID:16054095
- CPT1A (carnitine palmitoyltransferase 1A): ISO PMID:30868489
- PPM1E (protein phosphatase, Mg2+/Mn2+ dependent 1E): IMP PMID:20801214
- PPM1F (protein phosphatase, Mg2+/Mn2+ dependent 1F): IMP PMID:20801214
- PPP1CA (protein phosphatase 1 catalytic subunit alpha): TAS PMID:21782450
- PPP1CB (protein phosphatase 1 catalytic subunit beta): TAS PMID:21782450
- PPP1R3D (protein phosphatase 1 regulatory subunit 3D): TAS PMID:21782450
- PPP2CA (protein phosphatase 2 catalytic subunit alpha): TAS PMID:21782450
- PRKAA1 (protein kinase AMP-activated catalytic subunit alpha 1): TAS PMID:12829246; TAS PMID:15509864
- PRKAA2 (protein kinase AMP-activated catalytic subunit alpha 2): TAS PMID:12829246; TAS PMID:15509864
- PRKAB1 (protein kinase AMP-activated non-catalytic subunit beta 1): TAS PMID:12829246; TAS PMID:15509864
- PRKAB2 (protein kinase AMP-activated non-catalytic subunit beta 2): TAS PMID:12829246; TAS PMID:15509864
- PRKAG1 (protein kinase AMP-activated non-catalytic subunit gamma 1): TAS PMID:12829246; TAS PMID:15509864
- PRKAG2 (protein kinase AMP-activated non-catalytic subunit gamma 2): TAS PMID:12829246; TAS PMID:15509864
- PRKAG3 (protein kinase AMP-activated non-catalytic subunit gamma 3): TAS PMID:12829246; TAS PMID:15509864
- STK11 (serine/threonine kinase 11): TAS PMID:15509864
- STRADA (STE20 related adaptor alpha): TAS PMID:15509864
- TSC1 (TSC complex subunit 1): ISO PMID:31787541

Pathway: adenosine monophosphate-activated protein kinase (AMPK) signaling pathway
AMPK senses changes in cellular energy as an ATP/AMP ratio. AMP binding allosterically activates AMPK; subsequent phosphorylation events lead to repression of energy consuming pathways. One target of AMPK is the mTOR signaling pathway. AMPK activates the inhibitory Tsc2 while inhibiting the mTorc1 complex.
Identifier: PW:0000542
Parent terms: is a signaling pathway involving second messengers; part of energy homeostasis pathway
